regulation of inclusion body assembly
Saccharomyces cerevisiae S288C, Gene Ontology annotations

Any process that modulates the rate, frequency, or extent of inclusion body assembly. Inclusion body assembly is the aggregation, arrangement and bonding together of a set of components to form an inclusion body.

Identifier: GO:0090083
Parent terms: is a regulation of cellular component biogenesis; is a regulation of cellular component organization
Regulates: regulates inclusion body assembly
Aspect: biological process
Evidence codes: IDA direct assay

Genes annotated directly (2):
- VPS13 (membrane morphogenesis protein VPS13): involved in, IDA PMID:31433985
- SED5 (t-SNARE syntaxin): involved in, IDA PMID:31433985
